# snRNA transcription by RNA polymerase II

Organism: Dictyostelium discoideum
Source: Gene Ontology annotations
Aspect: biological process
Evidence codes: IBA biological aspect of ancestor

The synthesis of small nuclear RNA (snRNA) from a DNA template by RNA Polymerase II (Pol II), originating at a Pol II promoter.

Genes annotated directly: involved in, IBA (4):
DDB_G0274687, mybL, DDB_G0285635, DDB_G0293830

Identifier: GO:0042795
Synonyms: snRNA transcription from Pol II promoter; snRNA transcription from RNA polymerase II promoter
Parent terms: is a transcription by RNA polymerase II; is a snRNA transcription
